NOTCH3 (notch receptor 3)
Homo sapiens, TFLink, small- and large-scale evidence

Targets (1190):
AACS, AAR2, ABCA4, ABCC9, ABCD1, ABCD4, ABHD13, ABI2, ABLIM1, ACAA2, ACADL, ACADM, ACBD6, ACOT11, ACTN1, ACTR3C, ADAM28, ADAMTS1, ADCYAP1, ADD1, ADHFE1, ADIRF, ADISSP, ADNP, AFDN,
AFG2A, AGK, AHI1, AIRIM, AKAP7, AKR1D1, ALDH5A1, ALG11, ALKBH2, AMZ2, ANAPC15, ANAPC16, ANAPC4, ANGEL2, ANKEF1, ANKRD29, ANKRD36B, ANKRD66, ANLN, ANP32A, ANTKMT, ANTXR1, ANTXR2, AP4M1, APEX1,
APLF, APMAP, APOBR, APOD, APP, APPL2, AREL1, ARF5, ARFGEF2, ARFIP1, ARHGAP24, ARHGAP40, ARHGAP45, ARHGAP5, ARID1A, ARID1B, ARL16, ARL2BP, ARL5B, ARMC10, ARMH1, ARNT, ARSG, ASCC1, ASPG,
ASPH, ASPHD1, ASXL1, ATF6B, ATG3, ATG4C, ATL1, ATM, ATP13A1, ATP1A3, ATP2C2, ATP5PO, ATP6V0D1, ATP6V0E1, ATP6V1D, ATP7B, ATP9A, AURKB, B3GLCT, BACE2, BACH1, BAG3, BARD1, BCAP29, BCAP31,
BCLAF1, BID, BIRC3, BIVM, BIVM-ERCC5, BLCAP, BLOC1S2, BORCS7, BORCS7-ASMT, BRD2, BRIX1, BRK1, BRPF3, BRWD1, BTBD3, BTBD7, BTF3L4, BTG1, C11orf96, C12orf43, C14orf93, C1orf174, C1orf185, C20orf141, C2orf68,
C8orf74, CAB39L, CABYR, CACNB2, CALB2, CALM1, CALM2, CALM3, CALN1, CAMK2G, CAP1, CAPG, CAPNS1, CASP4, CASP7, CAT, CBFA2T2, CBR1, CBX3, CCDC102B, CCDC137, CCDC146, CCDC169, CCDC171, CCDC18,
CCDC83, CCDC86, CCDC88A, CCDC88C, CCNI, CCT8, CD163, CD164, CD248, CD28, CD3D, CD47, CDC123, CDC20, CDIPT, CDK5R2, CDK5RAP1, CDK5RAP3, CDNF, CEACAM21, CELF1, CENPBD1P, CENPO, CENPT, CEP135,
CEP250, CEP295, CEP95, CERS3, CFAP184, CFAP298, CFAP298-TCP10L, CFAP61, CGRRF1, CHD1, CHD9, CHEK1, CHKA, CHMP3, CHODL, CHRNA3, CIART, CIMIP2B, CIRBP, CKAP2, CLEC14A, CLEC2D, CLIC6, CLK2, CLN3,
CLTA, CMTM3, CMTR1, CNGA1, CNIH2, CNNM1, CNOT10, CNOT4, CNOT9, CNTROB, COA4, COL15A1, COLGALT1, COMMD6, COPS4, COQ6, CORO1C, COX20, COX4I1, COX7C, CPLANE1, CPNE1, CPT2, CRAT, CREB1,
CREB3L2, CREB5, CRISPLD2, CRLS1, CRNKL1, CROCC, CRYGN, CRYZL1, CSNK1G2, CSNK2A2, CSPG5, CSTF1, CTBP2, CTR9, CTRL, CTSG, CUEDC1, CUL5, CXCL16, CYB561, CYP2E1, CYP2U1, CYP46A1, DAAM1, DAB2,
DBT, DCAF17, DCAF5, DCHS2, DCLRE1A, DCTD, DCTN6, DCUN1D5, DDHD1, DDI2, DDX39B, DDX42, DDX50, DDX6, DEDD, DENND6A, DGKD, DGLUCY, DGUOK, DHRS4, DHX40, DHX58, DIAPH1, DLGAP4, DLGAP5,
DLST, DNAAF2, DNAH7, DNAJC3, DNAJC8, DONSON, DOP1B, DPM1, DPP6, DR1, DSCAM, DSCC1, DSCR4, DSCR8, DSE, DTX1, DTX4, DUSP11, DUSP5, DUT, DUX4, DYNC1LI1, DYNLL2, DYNLT1, E2F6,
EAPP, ECRG4, ECT2L, EEF1G, EFCAB14, EFCAB6, EFTUD2, EIF2AK4, EIF2S3, EIF4ENIF1, EIF5A, ELF2, ELMO2, ELMOD2, ELOVL1, ELOVL6, ELP3, ELP4, EML1, EML3, ENKUR, ENPP2, ENPP3, ENY2, EPCIP,
EPSTI1, ERCC1, ERG, ERG28, ERICH6B, ERVK3-1, ESD, ESF1, ESR2, ETFBKMT, ETS2, ETV1, EVL, EXD2, EXOC3, EXOSC8, EXTL1, EXTL3, F8, FAM107B, FAM177A1, FAM182B, FAM217B, FAM24B, FAM3B,
FAM91A1, FARP1, FARS2, FBXL13, FBXL3, FBXL5, FBXL8, FBXO21, FBXO3, FBXO48, FBXO6, FBXW4, FCF1, FEM1B, FGF14, FKTN, FLOT1, FNIP2, FOS, FOXN2, FOXP1, FRAT2, FTO, FUNDC2, FUOM,
FYRD1, GABPA, GALNT11, GART, GAS7, GATB, GATD3B, GBA1, GCLC, GDPD1, GEMIN4, GET1, GGT1, GID8, GJE1, GLB1, GLRX5, GLYATL1, GMEB2, GNG2, GNPAT, GOPC, GPR108, GPR137C, GPR15LG,
GPR17, GRAMD4, GRID1, GRM4, GRN, GSR, GSTO2, GTF2H4, GTSF1L, GUCY1A1, H1-4, H3-3A, H4C1, H6PD, HABP2, HACE1, HAUS4, HBP1, HCK, HDHD5, HECTD1, HEG1, HERC3, HERPUD1, HES1,
HES4, HEY1, HEY2, HGS, HINT1, HLA-DMA, HLCS, HM13, HMGB1, HMGCS1, HMGN1, HNRNPA2B1, HNRNPF, HOOK2, HPCAL1, HPS4, HS3ST3B1, HS6ST1, HSPA13, HSPA14, HTATSF1, HUNK, ICAM2, ICAM4, ICE2,
IFI27L1, IFIT3, IFNAR1, IFT52, IFT88, IGHV2-26, IGSF5, IMMP1L, ING3, INO80C, INSIG1, IPO5, IRF8, ISCA2, ISG15, IST1, ITGA4, ITIH5, ITSN1, JAKMIP3, JKAMP, JPH4, KANK1, KAT14, KAT6A,
KAT6B, KCNE1, KCNE2, KCNG3, KCNH3, KCNMA1, KCNS1, KCTD10, KDM1A, KDM1B, KDM5A, KDM8, KEL, KHDRBS2, KIAA1217, KIF13B, KIF18B, KIF20B, KIF26A, KIF4A, KIF5C, KIFBP, KIFC3, KIZ, KLHDC4,
KLLN, KMT5A, KRABD3, KRAS, KRT26, KRTAP19-2, KRTAP19-3, KRTAP19-5, KRTAP19-7, KRTAP20-2, KRTAP6-2, KRTAP8-1, KTN1, L3HYPDH, LAP3, LATS1, LCA5L, LCK, LCP1, LDHC, LDLRAD4, LEPR, LEPROT, LETM2, LGMN,
LHPP, LIG1, LIG4, LIMCH1, LIPA, LITAF, LMAN2L, LPIN3, LRAT, LRCH1, LRR1, LRRC27, LRRC4C, LRRC59, LRRC61, LRRC63, LRRC8C, LRRCC1, LRRFIP1, LRRN4, LSM14B, LSM5, LST1, LTA4H, LTN1,
LYPD5, LYRM4, LZIC, LZTFL1, LZTS1, MADCAM1, MADD, MAGED2, MAGEH1, MAGT1, MAN1A1, MAP3K3, MAP3K7, MAP3K7CL, MAP3K8, MAP4K1, MAP4K5, MAPK1IP1L, MARK1, MBTD1, MCF2L, MCM8, MCMBP, ME1, MED10,
MED15, MED23, MEOX1, METTL13, METTL21A, METTL2A, METTL8, MFHAS1, MFSD11, MGARP, MGRN1, MIGA1, MLEC, MMP24OS, MOK, MORC3, MORF4L1, MOV10, MROH1, MROH8, MRPL39, MRPL42, MRPL48, MRPL49, MRPS17,
MRPS30, MS4A14, MS4A7, MSI2, MSMB, MST1, MT-ND2, MT-ND6, MT2A, MTCL1, MTF2, MTFR1, MTG2, MTPAP, MTRF1L, MTUS1, MUC6, MX1, MYCBP2, MYH14, MYH9, MYL4, MYO18A, MZB1, NACA,
NAE1, NANOS3, NAPG, NARF, NAT10, NBPF1, NCAPG, NCOR2, NDC1, NDRG1, NDUFA12, NDUFA6, NDUFAF5, NEIL2, NEURL4, NF1, NFKB1, NFYB, NGLY1, NHLRC3, NIN, NINJ1, NIPSNAP1, NIPSNAP2, NKTR,
NLRP13, NMD3, NMNAT1, NOL4L, NOLC1, NOPCHAP1, NPAT, NPRL2, NRIP1, NRSN2, NRXN3, NSUN6, NUCB2, NUDCD1, NUDT15, NUDT5, NUDT6, NUP210, NUP58, NUP98, NUTF2, OBSCN, OCC1, ODR4, OGA,
OPA3, OPRK1, OPRM1, OR10H5, ORC3, OSBPL5, OSGEP, OXR1, OXSM, P2RX1, PA2G4, PABPC1L, PAFAH1B2, PAFAH1B3, PAFAH2, PAIP1, PALD1, PAN3, PANK1, PANK2, PAPLN, PARP2, PAXBP1, PCBD1, PCBP1,
PCCA, PCDH8, PCED1A, PCP4, PCSK7, PDE10A, PDIA4, PDSS1, PDZD11, PER1, PES1, PET117, PHACTR3, PHF11, PHF8, PHLDB1, PIAS4, PIGG, PIGH, PIGP, PIK3AP1, PIK3R3, PIP4P1, PISD, PITRM1,
PLAGL2, PLCXD2, PLEKHA2, PLEKHG2, PMEPA1, PNKD, PNKP, PODN, POFUT1, POGLUT3, POLB, POLR1F, POM121, POMGNT2, POU6F2, PPIL4, PPM1A, PPP1CC, PPP1R3D, PPP2R2C, PPP2R5C, PPP4R3A, PPP5D1P, PPP6R3, PRC1,
PRCP, PRKAR1A, PRM1, PROKR1, PROSER1, PRPF19, PRPF4, PSEN1, PSG6, PSMC2, PSMG1, PTEN, PTER, PTK2, PTK6, PTPA, PTPN3, PTPRK, PTPRU, PTRHD1, PWWP3A, PXMP2, PYM1, R3HDM4, RAB11A,
RAB11FIP2, RAB30, RAB3IP, RAD1, RAD51, RAD51B, RAD51C, RALA, RALB, RALGAPA1, RALY, RANBP3, RAP2A, RARS2, RASGEF1B, RASSF2, RB1, RB1CC1, RBBP7, RBFA, RBM11, RBM12, RBM17, RBM26, RBM47,
RBMS1, RCAN1, RCBTB2, RCOR1, RCVRN, RDH10, RDH12, REC8, REEP2, REEP5, REPIN1, REPS1, RETREG3, RFC2, RFC5, RFX8, RGCC, RHOBTB1, RHOT1, RHOT2, RILPL1, RIPK1, RNASEH2B, RNASEK, RNASEK-C17orf49,
RNF103, RNF123, RNF146, RNF17, RNF182, RNF214, RNF6, ROM1, RPGRIP1L, RPH3A, RPL11, RPL34, RPL38, RPL39, RPL7, RPN2, RPRD1A, RPRD1B, RPS29, RPS6KA5, RSPH3, RTCA, RTKN, RUBCNL, RUNX1,
RWDD2B, RWDD3, SAMD4B, SAMTOR, SAP18, SAT1, SATB1, SCAND1, SCGN, SCN9A, SCTR, SDCBP, SDR39U1, SEC13, SEC22C, SEC23A, SEC31A, SEC61A1, SECISBP2, SELENBP1, SELENOP, SEPTIN7, SEPTIN9, SERGEF, SERTAD3,
SETD4, SETDB2, SEZ6L2, SFI1, SFR1, SGIP1, SH2D6, SH3BGR, SH3KBP1, SH3TC1, SHD, SHISA2, SIDT1, SIRPB2, SIRPD, SKA3, SLA2, SLBP, SLC16A12, SLC17A9, SLC1A4, SLC20A2, SLC22A2, SLC23A2, SLC25A30,
SLC31A1, SLC35A5, SLC35D4, SLC35F4, SLC35F5, SLC37A3, SLC39A8, SLC40A1, SLC45A1, SLC46A3, SLC47A1, SLC4A4, SLC8B1, SLC9A8, SLCO4A1, SLF2, SLFN12, SLX4, SMAD4, SMARCA5, SMG9, SMIM13, SMURF2, SND1, SNRNP40,
SNRNP70, SNUPN, SNX14, SNX16, SOCS4, SOD1, SOHLH2, SON, SORBS1, SOX6, SPAG16, SPATA2, SPATA7, SPATS2L, SPECC1, SPHK1, SPIDR, SPINT1, SPMIP2, SPMIP4, SPOCD1, SPOP, SPTAN1, SRC, SRP54,
SRRD, SRRM1, SRSF5, SSH2, SSX2IP, STAM, STAM2, STARD3, STAT3, STK17B, STN1, STRADB, STRIP2, STRN3, STT3A, STX18, SUB1, SUGT1, SULT1A1, SUPT20H, SUSD4, SYMPK, SYNE2, SYNJ1, SYS1,
SYS1-DBNDD2, SYT5, SYTL3, SZT2, TACC1, TADA2B, TAF1, TAF3, TAF6L, TASP1, TBC1D32, TBCD, TBL3, TCAF1, TCF4, TCF7L2, TCOF1, TCTN1, TDRD3, TEX10, TEX14, TEX29, TEX30, TFDP2, TGFB3,
TGM5, THADA, THAP1, THAP9, THNSL1, THOC1, THOC5, TIAM1, TIMM23, TLDC2, TLK1, TLK2, TLR9, TM7SF2, TMC6, TMED10, TMED5, TMEM106A, TMEM116, TMEM123, TMEM135, TMEM141, TMEM150B, TMEM175, TMEM230,
TMEM263, TMEM272, TMEM50B, TMEM86A, TMEM91, TMIGD3, TMOD4, TMPPE, TMPRSS15, TMPRSS2, TMX3, TMX4, TNFRSF19, TNFRSF4, TNKS2, TOGARAM1, TONSL, TOP1MT, TOX2, TPD52L2, TPM2, TPMT, TPR, TPX2, TRADD,
TRAK2, TRAM1, TRAPPC1, TRIM5, TRIM9, TRIP10, TRPM8, TSPAN4, TSPYL1, TTC3, TTC33, TTC39A, TTI1, TTLL4, TTLL5, TUBA1A, TUBG1, TUBGCP3, TUBGCP4, TXLNB, TXNDC12, TXNDC16, TXNIP, TYMS, TYW1B,
UBAC2, UBAP2, UBE2H, UBE2L3, UBE3D, UBE4B, UBN1, UFL1, UGGT2, UNC79, UNKL, UQCC1, UQCRC2, USP17L18, USP25, USP37, USP39, USP40, USPL1, UTP18, VAC14, VAMP2, VANGL1, VARS2, VASH1,
VIP, VPS13B, VPS16, VPS26C, VPS36, VWA3B, VWA8, VXN, WAC, WARS1, WASHC4, WBP1, WBP2, WDFY2, WDFY4, WDHD1, WDR1, WDR19, WDR27, WDR31, WDR91, WDTC1, WIPF1, WNT2B, WNT8A,
WWC3, WWP2, XKR5, XKR7, XPO6, XPO7, YPEL1, ZAP70, ZBED3, ZBTB17, ZBTB18, ZBTB26, ZBTB46, ZC3H13, ZC3H14, ZC3H15, ZC3H18, ZC3HC1, ZCWPW1, ZDHHC13, ZDHHC14, ZFAND4, ZFC3H1, ZFP69B, ZFP90,
ZGRF1, ZHX3, ZMYM4, ZNF101, ZNF121, ZNF155, ZNF16, ZNF19, ZNF217, ZNF219, ZNF225, ZNF235, ZNF256, ZNF260, ZNF263, ZNF276, ZNF280C, ZNF280D, ZNF283, ZNF32, ZNF343, ZNF365, ZNF460, ZNF544, ZNF548,
ZNF573, ZNF582, ZNF606, ZNF624, ZNF653, ZNF672, ZNF679, ZNF732, ZNF775, ZNF821, ZNF839, ZNF846, ZNFX1, ZSCAN25, ZSWIM9
